Gm5415
Mus musculus, miEAA, miRTarBase mature

microRNAs (3):
mmu-miR-3065-5p, mmu-miR-495-3p, mmu-miR-1192
